sarcosinemia
Rattus norvegicus, Rat Genome Database disease ontology annotations

An amino acid metabolic disorder characterized by increased concentrations of sarcosine in plasma and urine that has material basis in homozygous or compound heterozygous mutation in the SARDH gene on chromosome 9q34.2.

Identifier: DOID:0112307
Synonyms: deficiency of sarcosin dehydrogenase complex; deficiency of sarcosine dehydrogenase complex; demethylation defect of N-methylglycine; hypersarcosinemia; SARCOS; SARCOSINE DEHYDROGENASE COMPLEX DEFICIENCY
Parent terms: is a autosomal recessive disease; is a mitochondrial metabolism disease; is a amino acid metabolic disorder
Evidence codes: ISO sequence orthology

Genes annotated directly (1):
- Sardh (sarcosine dehydrogenase): ISO from CTD; ISO from OMIM; ISO from ClinVar PMID:25741868
